Motor Cortex-cluster-FEZF2+ LPO+ Layer 5-6 Glutamatergic Neuron
Homo sapiens, Enrichr library Azimuth 2023

Set type: marker genes of a cell type
Resource: https://azimuth.hubmapconsortium.org/

Genes (9):
- PCED1B (PC-esterase domain containing 1B)
- FER1L6-AS2 (FER1L6 antisense RNA 2)
- LPO (lactoperoxidase)
- ZNF385D-AS2 (ZNF385D antisense RNA 2)
- SILC1 (sciatic injury induced lincRNA upregulator of SOX11)
- ALCAM (activated leukocyte cell adhesion molecule)
- CALCRL (calcitonin receptor like receptor)
- MYHAS (myosin heavy chain gene cluster antisense RNA)
- FEZF2 (FEZ family zinc finger 2)
